smooth endoplasmic reticulum calcium ion homeostasis
Mus musculus, Gene Ontology annotations

Any process involved in the maintenance of an internal steady state of calcium ions within the smooth endoplasmic reticulum of a cell or between the smooth endoplasmic reticulum and its surroundings.

Identifier: GO:0051563
Synonyms: calcium ion homeostasis in smooth endoplasmic reticulum; calcium ion homeostasis in smooth ER; regulation of calcium ion concentration in smooth endoplasmic reticulum; regulation of calcium ion concentration in smooth ER; regulation of smooth endoplasmic reticulum calcium ion concentration; regulation of smooth ER calcium ion concentration
Parent terms: is a endoplasmic reticulum calcium ion homeostasis
Aspect: biological process
Evidence codes: IGI genetic interaction; IMP mutant phenotype

Genes annotated directly (3):
- Psen1 (presenilin 1): acts upstream of or within, IGI with App (occurs in CNS neuron (sensu Vertebrata); occurs in hippocampus) PMID:12431992
- App (amyloid beta precursor protein): acts upstream of or within, IGI with Psen1 (occurs in CNS neuron (sensu Vertebrata); occurs in hippocampus) PMID:12431992
- Dmtn (dematin actin binding protein): involved in, IMP PMID:23060452
